# ribonucleoside monophosphate biosynthetic process

Organism: Dictyostelium discoideum
Source: Gene Ontology annotations
Aspect: biological process
Evidence codes: IEA electronic annotation

The chemical reactions and pathways resulting in the formation of a ribonucleoside monophosphate, a compound consisting of a nucleobase linked to a ribose sugar esterified with phosphate on the sugar.

Genes annotated directly (1):
- prsA (phosphoribosyl pyrophosphate synthetase): involved in, IEA

Further genes annotated to more specific terms (23):
- adk (ATP:adenosine 5'-phosphotransferase)
- amdA (AMP deaminase)
- aprt (adenine phosphoribosyltransferase)
- DDB_G0287985 (hypothetical protein)
- guaA (GMP synthetase)
- guaB (IMP dehydrogenase)
- hprT (hypoxanthine phosphoribosyltransferase)
- purA (adenylosuccinate synthetase)
- purB (adenylosuccinate lyase)
- purC/E (phosphoribosylaminoimidazole carboxylase)
- purD (phosphoribosylamine-glycine ligase)
- purF (phosphoribosylpyrophosphate amidotransferase)
- purH (AICAR transformylase / IMP cyclohydrolase)
- purL (phosphoribosylformylglycinamide synthase)
- purN (phosphoribosylglycinamide formyltransferase)
- pyr1-3 (aspartate carbamoyltransferase)
- pyr4 (dihydroorotate dehydrogenase)
- pyr56 (UMP synthase)
- udkA (uridine kinase)
- udkB (uridine kinase)
- udkC (adenylate cyclase domain-containing protein)
- udkD (adenylate cyclase domain-containing protein)
- uprt (uracil phosphoribosyltransferase)

Identifier: GO:0009156
Synonyms: ribonucleoside monophosphate anabolism; ribonucleoside monophosphate biosynthesis; ribonucleoside monophosphate formation; ribonucleoside monophosphate synthesis
Parent terms: is a nucleoside monophosphate biosynthetic process
Child terms with annotated genes: purine ribonucleoside monophosphate biosynthetic process (15); pyrimidine ribonucleoside monophosphate biosynthetic process (8)
